# autosomal dominant intellectual developmental disorder 55

Organism: Rattus norvegicus
Source: Rat Genome Database disease ontology annotations
Evidence codes: ISO sequence orthology

An autosomal dominant intellectual developmental disorder that is characterized by onset of myoclonic seizures in the first years of life, global developmental delay, intellectual disability, speech delay and ataxic gait that has material basis in heterozygous mutation in the NUS1 gene on chromosome 6q22.

Genes annotated directly (1):
- Nus1 (NUS1 dehydrodolichyl diphosphate synthase subunit): ISO from OMIM; ISO from ClinVar PMID:16199547

Identifier: DOID:0080227
Synonyms: autosomal dominant intellectual developmental disorder 55 with seizures; autosomal dominant mental retardation 55; autosomal dominant mental retardation 55 with seizures; INTELLECTUAL DISABILITY, AUTOSOMAL DOMINANT 55, WITH SEIZURES; MRD55
Parent terms: is a autosomal dominant intellectual developmental disorder
